Organism: Homo sapiens
Source: Enrichr library GO Biological Process 2026
Set type: genes annotated to a Gene Ontology biological process
Resource: http://www.geneontology.org/

Genes (15):
CDC42, TWF1, CARMIL1, CARMIL2, RAB40B, DMTN, RAC1, TWF2, WAS, CD44, FER, PDPN, VIL1, LIMA1, EPHA2

Gene set: Regulation of Lamellipodium Organization (GO:1902743)
